mitochondrial membrane potential reduced WBPhenotype:0001893
Caenorhabditis elegans, WormEnrichr library RNAi Phenotypes WormBase 2018

Set type: genes associated with a phenotype

Genes (28):
- C32H11.11 (SXP/RAL-2 family protein Ani s 5-like cation-binding domain-containing protein)
- cld-1 (CUB-like domain-containing protein)
- clk-1 (NADPH-dependent 3-demethoxyubiquinone 3-hydroxylase, mitochondrial)
- D1054.8 (DeHydrogenases, Short chain)
- daf-2 (Insulin-like receptor subunit beta;Protein kinase domain-containing protein;receptor protein-tyrosine kinase)
- drr-1 (MARVEL domain-containing protein)
- F35D2.3 (EGF-like domain-containing protein)
- F40F8.11 (NADAR domain-containing protein)
- idh-1 (Isocitrate dehydrogenase)
- ife-2 (Eukaryotic translation initiation factor 4E-2)
- iff-1 (Eukaryotic translation initiation factor 5A;Eukaryotic translation initiation factor 5A-1;Translation elongation factor IF5A C-terminal domain-containing protein)
- madd-2 (E3 ubiquitin-protein ligase TRIM9)
- maoc-1 (MaoC-like domain-containing protein)
- mev-1 (Succinate dehydrogenase cytochrome b560 subunit, mitochondrial)
- pat-6 (Paralyzed arrest at two-fold protein 6)
- pfn-2 (Profilin-2)
- phb-1 (Mitochondrial prohibitin complex protein 1)
- phb-2 (Mitochondrial prohibitin complex protein 2)
- rha-2 (Putative ATP-dependent RNA helicase rha-2)
- ril-1 (RNAi-Induced Longevity)
- sdha-1 (Succinate dehydrogenase)
- sdhb-1 (Succinate dehydrogenase)
- sinh-1 (Stress-activated map kinase-interacting protein 1 homolog)
- srlf-4 (SXP/RAL-2 family protein Ani s 5-like cation-binding domain-containing protein)
- srlf-5 (SXP/RAL-2 family protein Ani s 5-like cation-binding domain-containing protein)
- srlf-6 (SXP/RAL-2 family protein Ani s 5-like cation-binding domain-containing protein)
- tomm-40 (Mitochondrial import receptor subunit TOM40 homolog)
- unc-112 (Protein unc-112)
